Organism: Mus musculus
Source: Alliance of Genome Resources disease annotations
Evidence codes: IEA electronic annotation

Associated genes (1):
- Kcne1 (potassium voltage-gated channel, Isk-related subfamily, member 1): implicated via orthology, IEA based on KCNE1 (Hsa)

Disease: long QT syndrome 5
A long QT syndrome that has material basis in dominant inheritance of mutation in the KCNE1 gene on chromosome 21q22.12.
Identifier: DOID:0110647
Synonyms: LQT5
Parent terms: is a autosomal dominant disease; is a digenic disease; is a long QT syndrome
